# vacuolar transport (GO:0007034)

Organism: Caenorhabditis elegans
Source: WormEnrichr library GO Biological Process GeneRIF Predicted zscore
Set type: genes predicted for the term from their co-expression with genes already linked to it

Genes (200):
abi-1, acl-4, acly-2, aco-2, acs-13, acs-19, acs-4, app-1, atp-1, B0303.4, bath-40, C01F1.6, C01G8.1, C06A1.4, C13B4.1, C14C11.2, C27D9.1, C32F10.8, car-1, catp-6, cbd-1, cdc-48.1, cgh-1, chc-1, chs-1,
clh-5, clk-2, cogc-2, cogc-6, cpg-1, cpg-4, cra-1, cyld-1, cyp-31A2, D1044.6, D2023.6, dab-1, dagl-2, daz-1, dcaf-1, dpf-5, ears-1, eat-3, eat-6, efa-6, efr-3, egg-1, egg-2, egg-3, egg-6,
eif-2A, elli-1, enol-1, erfa-3, F10G7.9, F22G12.4, F23H11.2, F25G6.9, F31F6.1, F31F6.2, F33H2.2, F35G12.12, F44E7.4, F45F2.10, F53C11.5, F54E12.2, F55A11.7, farl-11, fask-1, fbxl-3, frm-10, gdh-1, gei-17, gex-3, gfat-1,
gfat-2, gldi-2, gldi-5, glh-2, glp-1, gpdh-3, gpi-1, gsy-1, hipr-1, hpo-27, hpo-40, hpo-9, hrde-1, hrdl-1, hsp-1, hum-1, ikke-1, ilcr-2, ima-2, imp-3, imph-1, ints-2, K07H8.2, K11H3.4, K12D12.5,
kars-1, kdin-1, letm-1, lin-41, lin-45, lip-1, lrpr-1, M01F1.4, marc-6, mars-1, miga-1, mma-1, mogs-1, mrp-7, mrps-30, nars-1, natc-1, nfx-1, nhr-66, npp-12, npp-14, npp-9, nra-2, nte-1, obr-4,
odr-8, ogdh-1, oma-2, parp-1, perm-5, pipp-4P, pitr-1, pld-1, plk-3, pms-2, ppk-3, ppm-1.A, psme-4, pst-1, ptc-1, ptr-2, puf-11, puf-3, puf-5, puf-8, pygl-1, R10H10.7, R119.1, rabx-5, rbg-3,
rde-1, rev-3, rme-1, rme-2, rme-8, rml-1, rskn-1, sart-3, scav-2, sec-16A.1, sec-31, sel-5, skn-1, slfl-5, sptl-1, sqv-1, sqv-5, suco-1, szy-4, T04A8.7, T05H10.1, T09F3.2, T14B4.1, T23B12.6, tag-77,
tars-1, tbc-3, tbc-9, tbcd-1, tcc-1, trpp-8, ttc-17, uba-1, ubxn-6, usp28, vacl-14, vha-7, vps-35, vps-54, wago-1, wrn-1, xrep-4, Y57E12AL.1, Y59A8B.21, ZK1236.1, ZK632.4, ZK688.5, ZK973.1, ztf-7, zyg-11
